SPRTN
Homo sapiens, miEAA, NPInter mature

microRNAs (9):
- hsa-miR-125a-3p
- hsa-miR-424-3p
- hsa-miR-15b-3p
- hsa-miR-16-1-3p
- hsa-miR-125b-5p
- hsa-miR-15a-3p
- hsa-miR-6838-5p
- hsa-miR-497-3p
- hsa-miR-195-3p
